Brachypelma smithi: curated Gene Ontology annotations
Source: UniProt-GOA
Evidence codes: EXP inferred from experiment

extracellular region (cellular component, GO:0005576)
- P0DL80 (Omega-theraphotoxin-Bs1a): located in, EXP PMID:7801344
- B3FIV1 (Omega-theraphotoxin-Bs2a): located in, EXP PMID:18687374
- P0DL79 (Omega-theraphotoxin-Bs1b): located in, EXP PMID:7801344
